Organism: Homo sapiens
Source: miEAA, GO Annotations indirect mature

microRNAs (48):
hsa-miR-527, hsa-miR-548aw, hsa-miR-4430, hsa-miR-6884-5p, hsa-miR-2276-5p, hsa-miR-4469, hsa-miR-6515-3p, hsa-miR-4712-3p, hsa-miR-766-5p, hsa-miR-6754-3p, hsa-miR-6892-3p, hsa-miR-6749-3p, hsa-miR-202-5p, hsa-miR-1-3p, hsa-miR-485-5p, hsa-miR-3135b, hsa-miR-3188, hsa-miR-2467-5p, hsa-miR-561-5p, hsa-miR-3652, hsa-miR-337-3p, hsa-miR-6499-3p, hsa-miR-1915-3p, hsa-miR-6765-5p, hsa-miR-6894-5p,
hsa-miR-642a-5p, hsa-miR-3975, hsa-miR-6837-3p, hsa-miR-4753-5p, hsa-miR-877-3p, hsa-miR-17-3p, hsa-miR-1304-5p, hsa-miR-193b-5p, hsa-miR-518a-5p, hsa-miR-6764-5p, hsa-miR-450b-5p, hsa-miR-1225-3p, hsa-miR-3922-5p, hsa-miR-676-5p, hsa-miR-1251-3p, hsa-miR-1233-3p, hsa-miR-124-3p, hsa-miR-7154-3p, hsa-miR-412-3p, hsa-miR-1236-3p, hsa-miR-34a-5p, hsa-miR-6807-5p, hsa-miR-765

microRNA set: AIM2 inflammasome complex (GO:0097169)
